Fundulus parvipinnis: curated Gene Ontology annotations
Source: UniProt-GOA
Evidence codes: ISS sequence or structural similarity

L-lactate dehydrogenase (NAD+) activity (molecular function, GO:0004459)
- ldhb (L-lactate dehydrogenase B chain): enables, ISS
